# INDIMITECAN

Organism: Homo sapiens
Source: DSigDB
Evidence: ChEMBL activity

Targets (1):
- TOP1 (DNA topoisomerase I)
